BoneMarrow_Hofmann02_30genes
Homo sapiens, GeneSigDB

Table 3. Genes differentially expressed in CD34+ cells from patients with high-risk MDS compared with healthy controls These genes were selected because a greater than 5-fold difference in expression occurred when comparing CD34+ cells from marrow samples from patients with high-risk MDS versus healthy controls. Accession indicates GenBank accession number; -fold  mean fold change

Tissue: Bone Marrow
Study organism: Human
Platform: affy_HG-U95Av2
Source paper: PMID 12411319, Table31

Genes (30):
- IFNAR1 (interferon alpha and beta receptor subunit 1)
- ZNF117 (zinc finger protein 117)
- PRG2 (proteoglycan 2, pro eosinophil major basic protein)
- STAT2 (signal transducer and activator of transcription 2)
- HLF (HLF transcription factor, PAR bZIP family member)
- AZU1 (azurocidin 1)
- TRAF6 (TNF receptor associated factor 6)
- AC008810.1
- TP63 (tumor protein p63)
- DHH (desert hedgehog signaling molecule)
- CD8B (CD8 subunit beta)
- PTPRS (protein tyrosine phosphatase receptor type S)
- GPR12 (G protein-coupled receptor 12)
- PIK3CG (phosphatidylinositol-4,5-bisphosphate 3-kinase catalytic subunit gamma)
- COIL (coilin)
- ZMYM3 (zinc finger MYM-type containing 3)
- CELSR2 (cadherin EGF LAG seven-pass G-type receptor 2)
- UPK3A (uroplakin 3A)
- KLF11 (KLF transcription factor 11)
- MTMR11 (myotubularin related protein 11)
- PF4 (platelet factor 4)
- CLC (Charcot-Leyden crystal galectin)
- ZHX3 (zinc fingers and homeoboxes 3)
- CD1E (CD1e molecule)
- PPBP (pro-platelet basic protein)
- PTCH1 (patched 1)
- PRKAR2A (protein kinase cAMP-dependent type II regulatory subunit alpha)
- ELK1 (ETS transcription factor ELK1)
- OGG1 (8-oxoguanine DNA glycosylase)
- DYRK2 (dual specificity tyrosine phosphorylation regulated kinase 2)
